Organism: Caenorhabditis elegans
Source: WormEnrichr library Coexpression Predicted GO Biological Process 2018
Set type: genes predicted for the term from their co-expression with genes already linked to it

Genes (200):
unc-16, lgc-4, jnk-1, nhr-6, saeg-1, cca-1, twk-17, unc-25, lite-1, unc-103, snet-1, acy-2, F21D12.3, trp-1, tag-180, aex-3, hif-1, lgc-58, egl-4, ceh-18, egl-2, klu-2, ida-1, madd-4, exc-5,
nhx-4, mlk-1, tank-1, mec-4, gar-2, unc-9, madf-9, dyc-1, daf-5, daf-37, sta-1, bar-1, F54C9.7, unc-18, dop-2, unc-79, soc-2, nlg-1, pde-6, slo-2, unc-7, F10E7.9, grk-2, jph-1, mec-18,
pkc-1, nlp-14, ceh-14, tax-6, kcnl-2, nca-2, dgk-1, npr-28, gcy-15, rbf-1, cal-4, tmc-1, mec-9, gap-1, lin-2, mrp-2, glc-3, abt-2, sem-4, gbb-1, cdka-1, dyn-1, ptl-1, egl-23, unc-2,
deg-3, eat-6, daf-7, mrp-1, tom-1, cha-1, gar-1, aat-5, K09E9.4, ckr-2, egl-10, amt-3, pde-1, rimb-1, nep-2, npr-18, zfh-2, flp-9, lin-14, dop-3, mgl-2, tpa-1, cpna-1, unc-14, tat-2,
cpna-4, unc-82, mec-1, unc-64, gpcp-1, pde-3, kin-1, ccb-1, unc-58, gcy-28, kvs-1, dop-6, egl-8, unc-77, unc-49, lgc-39, eat-4, trp-2, marc-5, unc-43, glr-5, mca-3, flp-1, ncx-5, hda-4,
frm-3, lgc-41, kcc-2, ist-1, gar-3, sma-9, cpna-5, tub-2, gpa-3, cccp-1, olrn-1, ubc-17, mec-7, unc-104, qui-1, sbt-1, ncx-4, tyra-3, unc-41, dkf-2, clip-1, ace-2, ncr-1, gnrr-4, mef-2,
slo-1, scd-2, cdk-14, dop-5, unc-36, unc-31, kin-2, deb-1, npr-16, npr-27, twk-7, trk-1, dlk-1, abts-3, kin-29, bug-1, pde-4, cmk-1, gbb-2, aldo-1, gpa-7, unc-80, ckk-1, unc-10, unc-13,
klu-1, tbc-8, cwp-5, mbl-1, snt-4, rga-6, camt-1, gcy-18, lgc-56, egl-21, snt-5, cab-1, rab-3, tbc-16, rig-6, mgl-3, unc-53, flp-7, avr-15, syd-1, egl-19, dop-1, clp-4, cho-1, lgc-50

Gene list: regulation of adenylate cyclase activity (GO:0045761)
